cell fate specification
Homo sapiens, Gene Ontology annotations

The cellular developmental process involved in cell fate commitment in which the cell is designated to follow a developmental path, unless they receive extrinsic cues that direct an alternative fate.

Identifier: GO:0001708
Parent terms: is a cellular developmental process; part of cell fate commitment
Child terms with annotated genes: endodermal cell fate specification (5); mesodermal cell fate specification (4); epidermal cell fate specification (1); glial cell fate specification (1); muscle cell fate specification (1); neuron fate specification (13); stem cell fate specification (2); endothelial cell fate specification (4)
Aspect: biological process
Evidence codes: IBA biological aspect of ancestor; IEA electronic annotation; ISS sequence or structural similarity

Genes annotated directly (6):
- SOX9 (SRY-box transcription factor 9): involved in, ISS
- SHH (sonic hedgehog signaling molecule): involved in, ISS; IBA
- MIAT (myocardial infarction associated transcript): involved in, IEA
- TBX1 (T-box transcription factor 1): involved in, ISS; IBA
- FOXA2 (forkhead box A2): involved in, ISS
- LOC110091768 (uncharacterized LOC110091768): involved in, IEA

Genes annotated directly: involved in, IBA (19):
APC, TBX15, TBX20, TBR1, TBX10, APC2, DHH, TBX18, TBX21, MGA, IHH, TBX19, TBX2, TBX6, TBXT, TBX4, TBX22, TBX3, TBX5

Complexes and other annotated entities (68):
- non-coding RNA: involved in, IEA
- HSALNT0405348: involved in, IEA
- myocardial infarction associated transcript, transcript variant 3 (MIAT): involved in, IEA
- HSALNT0276351: involved in, IEA
- HSALNT0405336: involved in, IEA
- HSALNT0276349: involved in, IEA
- non-protein coding lnc-CRYBA4-52:31: involved in, IEA
- HSALNT0276331: involved in, IEA
- non-protein coding lnc-CRYBA4-52:50: involved in, IEA
- sRNA (ENSG00000275942.1): involved in, IEA
- HSALNT0405346: involved in, IEA
- PREDICTED lncRNA (TCONS_00176746): involved in, IEA
- HSALNT0405315: involved in, IEA
- PREDICTED lncRNA (TCONS_00176750): involved in, IEA
- PREDICTED lncRNA (TCONS_00176751): involved in, IEA
- HSALNT0405309: involved in, IEA
- myocardial infarction associated transcript, transcript variant 4 (MIAT): involved in, IEA
- HSALNT0276330: involved in, IEA
- HSALNT0405313: involved in, IEA
- PREDICTED lncRNA (TCONS_00176748): involved in, IEA
- non-protein coding lnc-CRYBA4-52:18: involved in, IEA
- HSALNT0276350: involved in, IEA
- sRNA (ENSG00000278404.1): involved in, IEA
- non-protein coding lnc-CRYBA4-52:23: involved in, IEA
- HSALNT0405308: involved in, IEA
- long non-coding RNA NONHSAT192180.1: involved in, IEA
- non-protein coding lnc-CRYBA4-52:32: involved in, IEA
- HSALNT0276343: involved in, IEA
- PREDICTED lncRNA (TCONS_00176749): involved in, IEA
- HSALNT0405345: involved in, IEA
- HSALNT0405338: involved in, IEA
- HSALNT0405341: involved in, IEA
- non-protein coding lnc-CRYBA4-52:37: involved in, IEA
- PREDICTED lncRNA (TCONS_00176752): involved in, IEA
- HSALNT0405340: involved in, IEA
- non-protein coding lnc-CRYBA4-52:7: involved in, IEA
- non-protein coding lnc-CRYBA4-52:42: involved in, IEA
- HSALNT0405314: involved in, IEA
- HSALNT0405311: involved in, IEA
- HSALNT0405335: involved in, IEA
- sRNA (ENSG00000276991.1): involved in, IEA
- HSALNT0405316: involved in, IEA
- HSALNT0405317: involved in, IEA
- HSALNT0405337: involved in, IEA
- sRNA (ENSG00000277941.1): involved in, IEA
- non-protein coding lnc-CRYBA4-52:33: involved in, IEA
- ATOH7 (atonal bHLH transcription factor 7): involved in, IEA
- HSALNT0405344: involved in, IEA
- non-protein coding lnc-CRYBA4-52:28: involved in, IEA
- HSALNT0276329: involved in, IEA
- LHRI_LNC725.18: involved in, IEA
- non-protein coding lnc-CRYBA4-52:34: involved in, IEA
- non-protein coding lnc-CRYBA4-52:51: involved in, IEA
- myocardial infarction associated transcript: involved in, IEA
- HSALNT0405310: involved in, IEA
- non-protein coding lnc-CRYBA4-52:29: involved in, IEA
- HSALNT0276342: involved in, IEA
- LHRI_LNC725.16: involved in, IEA
- HSALNT0405342: involved in, IEA
- PREDICTED lncRNA (TCONS_00176739): involved in, IEA
- HSALNT0405349: involved in, IEA
- long non-coding RNA NONHSAT192179.1: involved in, IEA
- HSALNT0405343: involved in, IEA
- myocardial infarction associated transcript, transcript variant 2 (MIAT): involved in, IEA
- HSALNT0405312: involved in, IEA
- non-protein coding lnc-CRYBA4-52:48: involved in, IEA
- PREDICTED lncRNA (TCONS_00176741): involved in, IEA
- HSALNT0276369: involved in, IEA

Further genes annotated to more specific terms (29):
- DLL1 (delta like canonical Notch ligand 1)
- POU4F1 (POU class 4 homeobox 1)
- SOX2 (SRY-box transcription factor 2)
- POU3F2 (POU class 3 homeobox 2)
- PRDM12 (PR/SET domain 12)
- SIX2 (SIX homeobox 2)
- MNX1 (motor neuron and pancreas homeobox 1)
- MYT1L (myelin transcription factor 1 like)
- EOMES (eomesodermin)
- SPTBN4 (spectrin beta, non-erythrocytic 4)
- RBPJ (recombination signal binding protein for immunoglobulin kappa J region)
- MIR125A (microRNA 125a)
- FOXI3 (forkhead box I3)
- ASCL1 (achaete-scute family bHLH transcription factor 1)
- HOXA11 (homeobox A11)
- GSC (goosecoid homeobox)
- PAX2 (paired box 2)
- SOX17 (SRY-box transcription factor 17)
- LMO4 (LIM domain only 4)
- ISL2 (ISL LIM homeobox 2)
- POU5F1 (POU class 5 homeobox 1)
- NANOG (Nanog homeobox)
- MYL2 (myosin light chain 2)
- ISL1 (ISL LIM homeobox 1)
- NRP1 (neuropilin 1)
- SERTM2 (serine rich and transmembrane domain containing 2)
- SMAD4 (SMAD family member 4)
- EYA2 (EYA transcriptional coactivator and phosphatase 2)
- OLIG2 (oligodendrocyte transcription factor 2)
